# salivary gland cancer

Organism: Mus musculus
Source: Alliance of Genome Resources disease annotations
Evidence codes: TAS traceable author statement

An oral cavity cancer that is located in the salivary gland.

Associated genes (1):
- Gon4l (gon-4 like): implicated, TAS (Gon4l<justy>) PMID:23608756

Further genes annotated to more specific terms (5):
- Kdr (kinase insert domain protein receptor)
- Mir155 (microRNA 155)
- Mtus1 (mitochondrial tumor suppressor 1)
- Ptgs1 (prostaglandin-endoperoxide synthase 1)
- Uchl1 (ubiquitin carboxy-terminal hydrolase L1)

Identifier: DOID:8850
Synonyms: cancer of salivary gland; malignant neoplasm of salivary gland; malignant tumor of the salivary gland
Parent terms: is a oral cavity cancer; is a Salivary Gland Neoplasms
Child terms with annotated genes: salivary gland carcinoma (5)
